Curated Gene Ontology annotations of one organism
Evidence codes: ISS sequence or structural similarity

virion membrane (cellular component, GO:0055036)
- gD (Envelope glycoprotein D): located in, ISS

Organism: Equine herpesvirus type 1 (strain AB1)
